# Cer(d18:0/24:0)

Organism: Homo sapiens
Source: Harmonizome dataset HMDB Metabolites of Enzymes
Set type: metabolite
Association: protein-metabolite associations by manual literature curation
Measurement: association by literature curation

Genes (64):
ABCA7, ACER1, ACER2, ASAH1, ASAH2, ASAH2B, B3GALT5, B3GNT5, CD1A, CD1B, CD1C, CD1D, CD1E, CERK, CERS1, CERS5, CERT1, CPTP, ENPP7, GALC, GBA1, GBA2, GBGT1, GLTP, GLTPD2,
GM2A, GPAA1, KLRB1, LBP, NPC2, NSMAF, PIGA, PIGB, PIGC, PIGF, PIGG, PIGH, PIGK, PIGL, PIGM, PIGN, PIGO, PIGP, PIGQ, PIGS, PIGT, PIGU, PIGV, PIGW, PIGX,
PIGY, PIGZ, PLEKHA8, PLEKHA8P1, SGMS1, SGMS2, SGPL1, SMPD1, SMPD2, SMPD3, SMPD4, SPHK1, UGCG, UGT8

Link: http://www.hmdb.ca/metabolites/HMDB11768
